Organism: Homo sapiens
Source: DSigDB
Evidence: kinase inhibitor profiling, Roche panel

Targets (1):
- AURKB (aurora kinase B): Ki 10.0 nM

Compound: Kinome_2044
